CALD1 (Homo sapiens): relations recorded in MSigDB transcription factor motif sets

CALD1 has its expression controlled by ALX1; AR; ATF1; ATP12A; CDC5L; CEBPA; CREB1; DBP; E4F1; ETS2; FOXA1; FOXA2; FOXC1; FOXD1; FOXD3; FOXF2; FOXJ1; GATA1; HAND1; HNF1A; HOXA5; IRF1; IRF7; KLF12; LEF1.
CALD1 has its expression controlled by MAZ; MEIS1; MYOG; NF1; NR3C1; PAX4; PAX5; PAX8; PBX1; PCBP1; PRRX2; PTF1A; SMAD1; SMAD4; SOX9; SRF; TFCP2; TP53; TRAF4; VSX1; YY1; ZHX2.